PMC6547541-13059 2019 1713 MOESM2 ESM.xlsx-PageRank UP-Unnamed 38
Homo sapiens, Enrichr library Rummagene signatures

Study: PMC6547541
Set type: gene sets mined from supplementary tables of open-access papers
Resource: https://rummagene.com/

Labelled up (26):
- HYAL2 (hyaluronidase 2)
- LDB2 (LIM domain binding 2)
- MAP2K5 (mitogen-activated protein kinase kinase 5)
- OSR2 (odd-skipped related transciption factor 2)
- PAX6 (paired box 6)
- PHB2 (prohibitin 2)
- PIK3R2 (phosphoinositide-3-kinase regulatory subunit 2)
- POLR2I (RNA polymerase II subunit I)
- PPP1CA (protein phosphatase 1 catalytic subunit alpha)
- PRKACA (protein kinase cAMP-activated catalytic subunit alpha)
- PRKD1 (protein kinase D1)
- PSMC2 (proteasome 26S subunit, ATPase 2)
- PSME1 (proteasome activator subunit 1)
- PTGIS (prostaglandin I2 synthase)
- RORB (RAR related orphan receptor B)
- SERPINE2 (serpin family E member 2)
- SOX12 (SRY-box transcription factor 12)
- SRF (serum response factor)
- SRY (sex determining region Y)
- STK40 (serine/threonine kinase 40)
- TAF9 (TATA-box binding protein associated factor 9)
- TCF21 (transcription factor 21)
- TLR4 (toll like receptor 4)
- TWIST1 (twist family bHLH transcription factor 1)
- TXN (thioredoxin)
- VGLL3 (vestigial like family member 3)
